Organism: Mus musculus
Source: Mouse Genome Informatics, Mammalian Phenotype annotations of single-gene genotypes

Genes whose perturbation gives this phenotype (2):
- Calca (calcitonin/calcitonin-related polypeptide, alpha): Calca<tm1Rfg>/Calca<tm1Rfg> PMID:12488435
- Slc12a1 (solute carrier family 12, member 1): Slc12a1<tm2Haca>/Slc12a1<tm2Haca> PMID:17215439

Further genes annotated to more specific terms (47):
Dph6, Serinc3, Slc20a2, Stk39, Dbn1, Scg5, Gmds, Kcne2, Cul3, Akr1b1, S100b, Sgms1, Lonrf3, Dclk1, Trpm7, Wnk4, Abhd16a, Nr0b1, Slc41a3, Tead3, Trpm6, Rhbdf2, Slc2a9, Xk, Zmynd8,
Cyb561, Pfn1, Casr, Cnnm2, Kel, Trmt10a, Bbs4, Dynlrb2, Chd7, Cdk14, Cldn16, Slc12a3, Cnnm4, Selenok, Trrap, Klhl18, Ifih1, Cxcr2, Slc25a21, Ints12, Dusp26, Prkab1

Phenotype: abnormal circulating magnesium level
any anomaly in the blood concentration of magnesium
Identifier: MP:0001771
Synonyms: abnormal blood magnesium level
Parent terms: is a abnormal circulating mineral level; is a abnormal magnesium level
Child terms with annotated genes: increased circulating magnesium level (26); decreased circulating magnesium level (22); abnormal erythrocyte magnesium level (3)
